GO term: regulation of protein localization to cell cortex
Species: Homo sapiens
Database: Gene Ontology annotations
Description: Any process that modulates the frequency, rate or extent of protein localization to cell cortex.
Identifier: GO:1904776
Synonyms: regulation of protein localisation to cell cortex
Parent terms: is a regulation of protein localization to cell periphery
Regulates: regulates protein localization to cell cortex
Child terms with annotated genes: regulation of protein localization to actin cortical patch (1); negative regulation of protein localization to cell cortex (1); positive regulation of protein localization to cell cortex (6)
Aspect: biological process
Evidence codes: IDA direct assay

Genes annotated directly (1):
- PLK1 (polo like kinase 1): involved in, IDA PMID:23509069

Further genes annotated to more specific terms (7):
NUMA1, PPP1R9B, EPB41L2, EPB41, SAPCD2, GNAI1, GPSM2
